ZNF655 (Homo sapiens): relations recorded in MSigDB transcription factor motif sets

ZNF655 has its expression controlled by ELK1; GABPA; GABPB2.